Transcription factor: SREBF1 (sterol regulatory element binding transcription factor 1)
Organism: Homo sapiens
Source: TFLink, small- and large-scale evidence (part 2 of 2)

Targets, continued:
MTRES1, MTRF1, MTRF1L, MTRFR, MTSS2, MTTP, MTUS1, MTX1, MTX2, MUC1, MUC4, MUL1, MUS81, MUTYH, MVB12A, MVD, MVK, MXD1, MXD3, MXD4, MYADM, MYBL1, MYBPC2, MYCBP, MYCL,
MYD88, MYDGF, MYG1, MYH10, MYH9, MYL11, MYL12A, MYL12B, MYL5, MYLIP, MYO18A, MYO19, MYO1D, MYO1E, MYO5A, MYO6, MYO7A, MYO9B, MYOM3, MYORG, MYPOP, MYT1, MZF1, MZT2A, NAA15,
NAA20, NAA40, NAA50, NAA60, NAA80, NAB2, NABP2, NACC1, NAE1, NAF1, NAGLU, NAGPA, NAGS, NAMPT, NANP, NAP1L1, NAP1L4, NAPA, NAPB, NAPEPLD, NARF, NAT10, NAT14, NAT8, NAT9,
NATD1, NAXE, NBEAL2, NBN, NBPF1, NCAPD3, NCAPG2, NCAPH, NCAPH2, NCBP1, NCBP2, NCBP2AS2, NCBP3, NCDN, NCK1, NCKAP1, NCKAP1L, NCLN, NCOA2, NCOA3, NCOA4, NCOA5, NCR3, NDC80, NDE1,
NDOR1, NDRG3, NDRG4, NDST2, NDUFA11, NDUFA12, NDUFA2, NDUFA3, NDUFA7, NDUFA8, NDUFAB1, NDUFAF1, NDUFAF3, NDUFAF5, NDUFAF6, NDUFAF7, NDUFAF8, NDUFB1, NDUFB10, NDUFB7, NDUFB9, NDUFC1, NDUFC2-KCTD14, NDUFS1, NDUFS3,
NDUFS5, NDUFS6, NDUFS7, NDUFS8, NDUFV1, NDUFV3, NEBL, NECAB3, NECTIN1, NECTIN2, NEDD4, NEDD8, NEDD8-MDP1, NEIL1, NEK10, NEK2, NEK8, NEK9, NELFB, NELFE, NEMF, NEMP1, NEU1, NEURL2, NEURL4,
NEUROD4, NF1, NF2, NFASC, NFATC2IP, NFATC3, NFE2, NFE2L1, NFE2L2, NFIA, NFIB, NFIX, NFKB2, NFKBIB, NFKBIL1, NFS1, NFX1, NFXL1, NFYA, NFYC, NGRN, NHERF1, NHLRC3, NHLRC4, NHSL3,
NICN1, NIF3L1, NINJ1, NIPA2, NIPBL, NIPSNAP1, NIPSNAP2, NISCH, NIT1, NIT2, NKAIN4, NKAP, NKPD1, NKRF, NKX3-2, NLGN2, NLK, NLRC4, NLRP14, NME1, NME2, NME3, NME7, NME9, NMNAT1,
NMRAL1, NMT1, NNAT, NOC2L, NOC4L, NOCT, NOD1, NOL10, NOL11, NOL4L, NOL6, NOL7, NOL8, NOL9, NOLC1, NOM1, NOP10, NOP14, NOP16, NOP53, NOP56, NOS3, NOSIP, NOTCH1, NOX5,
NOXA1, NOXO1, NPAS1, NPAT, NPB, NPBWR2, NPC1, NPC1L1, NPHP1, NPIPB2, NPM1, NPM2, NPPB, NPRL2, NPTN, NPW, NPY1R, NQO1, NQO2, NR0B2, NR1D1, NR1D2, NR1H3, NR2C2, NR2F1,
NR2F2, NR2F6, NR3C2, NR4A1, NR4A3, NR6A1, NRBF2, NRDC, NRF1, NRG2, NRL, NRN1L, NRP1, NRSN2, NRXN2, NSD2, NSD3, NSDHL, NSFL1C, NSG2, NSL1, NSMCE1, NSMCE2, NSMF, NSRP1,
NSUN4, NSUN6, NT5C3A, NT5DC2, NT5DC4, NTAN1, NTAQ1, NTHL1, NTMT1, NTPCR, NTRK1, NUB1, NUBP2, NUCB2, NUCLEOLIN, NUDC, NUDCD2, NUDCD3, NUDT16, NUDT17, NUDT18, NUDT2, NUDT3, NUDT5, NUDT6,
NUDT7, NUDT8, NUF2, NUFIP2, NUMA1, NUMB, NUP107, NUP133, NUP153, NUP155, NUP188, NUP205, NUP210, NUP214, NUP37, NUP43, NUP62, NUP85, NUP88, NUPR1, NUS1, NUSAP1, NUTF2, NUTM1, NXF1,
NYAP1, OAZ1, OAZ3, OBSCN-AS1, OCEL1, ODAD1, ODAD3, ODAD4, ODC1, ODF4, ODR4, OFD1, OGA, OGDH, OGDHL, OGFOD1, OGFOD3, OGFR, OGG1, OIP5, OLA1, ONECUT3, OPA1, OPA3, OR4K5,
OR9A2, ORAI1, ORAI2, ORAI3, ORC2, ORC3, ORC4, ORC5, ORC6, ORMDL1, ORMDL3, OSBP, OSBPL11, OSBPL2, OSBPL6, OSBPL7, OSBPL8, OSCAR, OSER1, OSGEP, OSGIN2, OST4, OTOA, OTOP2, OTUB1,
OTUB2, OTUD1, OTUD3, OTUD4, OTUD5, OTUD6B, OTUD7A, OTUD7B, OTULIN, OVCA2, OXCT1, OXLD1, OXNAD1, OXR1, OXSR1, P2RX7, P3H1, P4HA1, P4HB, PAAF1, PAAT, PABPC1, PABPN1, PACC1, PACRG,
PACRGL, PACS2, PACSIN1, PAF1, PAFAH1B2, PAFAH1B3, PAFAH2, PAH, PAICS, PAIP2, PAK1IP1, PAK4, PALB2, PALM3, PAM16, PANK1, PANK2, PANK3, PANK4, PANO1, PAPOLG, PAPSS1, PAQR4, PAQR5, PAQR8,
PARD6A, PARD6B, PARK7, PARL, PARN, PARP1, PARP2, PARP3, PARP6, PARPBP, PARVA, PASK, PATJ, PATL1, PATL2, PATZ1, PAXIP1, PAXX, PBRM1, PBX2, PBXIP1, PC, PCBD2, PCBP1, PCBP2,
PCBP3, PCBP4, PCDH12, PCDH9, PCED1B, PCF11, PCGF1, PCGF2, PCGF3, PCGF6, PCID2, PCIF1, PCK1, PCLAF, PCLO, PCM1, PCMTD1, PCNA, PCNT, PCNX3, PCNX4, PCSK1N, PCSK4, PCSK6, PCSK7,
PCSK9, PCYOX1L, PCYT1A, PCYT2, PDAP1, PDCD10, PDCD2, PDCD6, PDCL3, PDE12, PDE4A, PDE6D, PDE6G, PDE7A, PDE8A, PDF, PDGFRB, PDHA1, PDHX, PDIA4, PDIA5, PDIA6, PDIK1L, PDK1, PDLIM7,
PDP2, PDRG1, PDS5A, PDSS1, PDX1, PDXDC1, PDXK, PDZD7, PDZD8, PEAK1, PEAK3, PECAM1, PEDS1, PEDS1-UBE2V1, PEG3, PEMT, PER1, PER3, PES1, PET100, PET117, PEX1, PEX10, PEX11A, PEX11B,
PEX12, PEX16, PEX26, PEX3, PEX39, PFDN2, PFDN4, PFDN5, PFDN6, PFKFB1, PFKFB2, PFKL, PFN1, PFN4, PGAM1, PGAM5, PGAP2, PGBD2, PGD, PGF, PGGHG, PGGT1B, PGM2L1, PGP, PGPEP1,
PGRMC1, PGS1, PHACTR4, PHAF1, PHAX, PHB1, PHETA1, PHF1, PHF12, PHF13, PHF14, PHF19, PHF20, PHF20L1, PHF23, PHF3, PHF5A, PHF7, PHGDH, PHIP, PHKA2, PHKB, PHKG2, PHLDA2, PHLDB1,
PHLPP1, PHPT1, PHRF1, PHTF1, PHTF2, PHYKPL, PI4K2A, PI4KA, PIAS4, PICALM, PICK1, PIDD1, PIERCE1, PIERCE2, PIEZO1, PIF1, PIGBOS1, PIGG, PIGH, PIGQ, PIGU, PIGW, PIGX, PIGY, PIH1D1,
PIK3C2A, PIK3C2B, PIK3CA, PIK3CB, PIK3IP1, PIK3R1, PIK3R3, PIKFYVE, PILRB, PIM1, PIM2, PIN1, PINX1, PIP4K2B, PIP4K2C, PIP4P1, PIP5K1A, PIP5K1B, PIP5KL1, PIPOX, PIR, PISD, PITPNM1, PITPNM2, PITX1,
PIWIL4, PJVK, PKIA, PKIG, PKMYT1, PKN2, PKNOX1, PKP4, PLA2G12A, PLA2G15, PLA2G3, PLA2G4D, PLA2G6, PLAA, PLAG1, PLAGL2, PLAU, PLBD2, PLCB2, PLCD1, PLCD3, PLCG2, PLD3, PLD6, PLEK2,
PLEKHA1, PLEKHB1, PLEKHB2, PLEKHG2, PLEKHG5, PLEKHG7, PLEKHH3, PLEKHJ1, PLEKHM3, PLEKHN1, PLEKHO2, PLGRKT, PLK3, PLPBP, PLPP1, PLPPR2, PLPPR3, PLS3, PLSCR1, PLXDC1, PLXNA3, PMEL, PMF1, PMM2, PMPCA,
PMPCB, PMS2, PMVK, PNISR, PNKD, PNMA1, PNN, PNPLA3, PNPLA6, PNPLA7, PNPLA8, PNRC1, PNRC2, POC1A, POC1B, POC1B-GALNT4, PODNL1, POF1B, POFUT1, POFUT2, POFUT4, POGK, POGLUT1, POGLUT2, POLA1,
POLA2, POLD1, POLD2, POLD3, POLD4, POLDIP2, POLE, POLE3, POLE4, POLG, POLH, POLL, POLN, POLR1A, POLR1B, POLR1C, POLR1E, POLR1F, POLR1G, POLR2A, POLR2B, POLR2D, POLR2E, POLR2K, POLR2L,
POLR3C, POLR3D, POLR3E, POLR3K, POLRMT, POM121, POMGNT2, POMK, POMT1, POMT2, POP1, POP4, POP7, POR, POU2F1, PPA2, PPAN, PPARD, PPARG, PPARGC1B, PPAT, PPCDC, PPFIA1, PPFIA3, PPFIA4,
PPFIBP2, PPIA, PPIB, PPID, PPIF, PPIG, PPIH, PPIL2, PPIL3, PPIL4, PPIL6, PPIP5K2, PPM1B, PPM1D, PPM1F, PPM1G, PPM1H, PPM1J, PPM1L, PPM1N, PPME1, PPP1CA, PPP1R12B, PPP1R12C, PPP1R13L,
PPP1R15B, PPP1R16A, PPP1R18, PPP1R35, PPP1R37, PPP1R3B, PPP1R3E, PPP1R3G, PPP1R7, PPP2CA, PPP2R1A, PPP2R1B, PPP2R3B, PPP2R3C, PPP2R5A, PPP2R5B, PPP2R5C, PPP2R5D, PPP3CA, PPP3R1, PPP4C, PPP4R3A, PPP5C, PPP5D1P, PPP6C,
PPP6R1, PPP6R3, PPRC1, PPT2, PQBP1, PRADC1, PRAME, PRAP1, PRCP, PRDM1, PRDM10, PRDM4, PRDX2, PRDX5, PRDX6, PREB, PRELID1, PRELID3A, PRELID3B, PREPL, PRICKLE1, PRICKLE3, PRICKLE4, PRIM1, PRKAB2,
PRKACA, PRKAG1, PRKAG2, PRKAR1A, PRKAR2B, PRKCE, PRKCI, PRKCSH, PRKCZ, PRKD2, PRKDC, PRKN, PRKRA, PRMT1, PRMT2, PRMT3, PRMT5, PRMT7, PRMT9, PROKR1, PROSER1, PROSER3, PROZ, PRP4K, PRPF18,
PRPF19, PRPF3, PRPF31, PRPF38B, PRPF4, PRPF40A, PRPF40B, PRPF6, PRPSAP2, PRR12, PRR13, PRR14, PRR14L, PRR15, PRR29, PRR3, PRR7, PRRC2A, PRRC2B, PRRC2C, PRRG2, PRRT1, PRSS21, PRSS22, PRSS27,
PRSS50, PRSS51, PRUNE1, PRUNE2, PRXL2A, PRXL2B, PSAP, PSCA, PSD, PSENEN, PSIP1, PSMA2, PSMA4, PSMA5, PSMA6, PSMA7, PSMB1, PSMB10, PSMB3, PSMB4, PSMB7, PSMB9, PSMC2, PSMC3, PSMC3IP,
PSMC4, PSMC5, PSMD10, PSMD11, PSMD12, PSMD14, PSMD3, PSMD5, PSMD7, PSMD8, PSMD9, PSME3, PSME3IP1, PSMF1, PSMG3, PSMG4, PSORS1C2, PSPH, PSRC1, PSTK, PTBP1, PTCD1, PTCD2, PTCD3, PTCH1,
PTCH2, PTDSS1, PTDSS2, PTEN, PTGES2, PTGES3, PTGES3L, PTGS2, PTMS, PTOV1, PTP4A2, PTP4A3, PTPA, PTPMT1, PTPN1, PTPN12, PTPN18, PTPN23, PTPN4, PTPN6, PTPN7, PTPN9, PTPRE, PTPRH, PTPRU,
PTRH2, PTS, PUF60, PUM1, PUM2, PURB, PURG, PUS1, PUS7, PUSL1, PVR, PWP1, PWWP2A, PWWP3A, PXMP2, PXN, PXT1, PYGB, PYGO2, PYROXD2, PYURF, PYY, QPCTL, QSOX1, QTGAL,
QTRT1, R3HCC1L, R3HDM1, R3HDM4, RAB10, RAB11A, RAB11B, RAB11FIP2, RAB11FIP3, RAB17, RAB18, RAB1A, RAB1B, RAB21, RAB26, RAB27A, RAB28, RAB29, RAB2B, RAB30, RAB31, RAB32, RAB33A, RAB33B, RAB34,
RAB36, RAB3A, RAB3B, RAB3D, RAB3GAP2, RAB3IL1, RAB40B, RAB40C, RAB4B, RAB5A, RAB5B, RAB5C, RAB5IF, RAB6A, RAB7A, RAB8A, RABAC1, RABEP2, RABGAP1, RABGAP1L, RABGEF1, RABGGTB, RABIF, RABL2B, RABL6,
RAC1, RAC3, RAD1, RAD23A, RAD23B, RAD51, RAD51B, RAD52, RAD54L, RAD9A, RADIL, RAF1, RAI14, RALA, RALB, RALBP1, RALGAPA1, RALGAPA2, RALGDS, RALY, RANBP1, RANBP10, RANBP3, RANBP9, RANGAP1,
RAP1B, RAP1GAP, RAP1GAP2, RAP1GDS1, RAP2B, RAPGEF6, RAPH1, RARA, RARG, RARRES1, RARS2, RASA3, RASEF, RASGEF1B, RASGEF1C, RASGRP4, RASIP1, RASL11B, RASSF7, RAVER1, RBBP4, RBBP5, RBBP6, RBBP7, RBBP8NL,
RBBP9, RBL1, RBM12, RBM15, RBM15B, RBM17, RBM18, RBM19, RBM22, RBM25, RBM27, RBM28, RBM3, RBM34, RBM39, RBM42, RBM45, RBM48, RBM4B, RBM5, RBM6, RBMXL1, RBPJ, RBSN, RC3H1,
RC3H2, RCAN1, RCBTB1, RCC1L, RCCD1, RCOR2, RCSD1, RDH11, RDH14, RECQL4, RECQL5, REDIC1, REEP3, REEP6, RELA, RELB, RELL2, RELT, REPIN1, RER1, RERE, RESF1, RETN, RETREG2, RETREG3,
RETSAT, REV1, REV3L, REX1BD, REXO1, REXO2, REXO4, RFC1, RFC2, RFC5, RFESD, RFFL, RFNG, RFX1, RFX2, RFX3, RFX7, RFXANK, RGL1, RGL2, RGS12, RGS16, RGS5, RGS9BP, RHBDD1,
RHBDD2, RHBDD3, RHBDF1, RHBDF2, RHBDL1, RHCE, RHEB, RHNO1, RHOB, RHOC, RHOD, RHPN1, RIBC1, RIBC2, RIC8A, RIC8B, RIDA, RIF1, RIIAD1, RIMOC1, RIMS3, RING1, RINT1, RIOK2, RIOK3,
RIT1, RITA1, RLF, RMC1, RMI1, RMND1, RMND5B, RNASE4, RNASEH2A, RNASEH2B, RNASEK, RNASEK-C17orf49, RND2, RNF11, RNF114, RNF115, RNF121, RNF123, RNF126, RNF130, RNF139, RNF141, RNF146, RNF149, RNF157,
RNF166, RNF168, RNF181, RNF187, RNF19B, RNF207, RNF213, RNF214, RNF215, RNF216, RNF217, RNF220, RNF222, RNF224, RNF32, RNF34, RNF38, RNF4, RNF40, RNF41, RNF43, RNF5, RNF7, RNFT1, RNFT2,
RNH1, RNMT, RNPS1, RO60, ROMO1, ROPN1L, RP2, RPA2, RPAP1, RPAP3, RPF2, RPGR, RPGRIP1L, RPIA, RPL10A, RPL12, RPL13, RPL13A, RPL14, RPL18, RPL18A, RPL19, RPL22, RPL23A, RPL26,
RPL27, RPL27A, RPL28, RPL29, RPL31, RPL34, RPL35, RPL36, RPL36A-HNRNPH2, RPL36AL, RPL37, RPL39, RPL3L, RPL5, RPL7A, RPL8, RPL9, RPLP2, RPN1, RPN2, RPP25, RPP38, RPP40, RPRD1A, RPRD1B,
RPS10, RPS10-NUDT3, RPS11, RPS12, RPS13, RPS14, RPS15, RPS15A, RPS17, RPS18, RPS19, RPS20, RPS21, RPS24, RPS25, RPS26, RPS27, RPS28, RPS3, RPS3A, RPS6KA4, RPS6KB2, RPS6KC1, RPS7, RPS9,
RPTOR, RPUSD1, RPUSD2, RPUSD4, RRAGA, RRAGB, RRAGC, RRAS, RRBP1, RREB1, RRM1, RRM2, RRM2B, RRP1, RRP12, RRP15, RRP1B, RRP8, RRP9, RRS1, RSAD1, RSAD2, RSBN1, RSBN1L, RSPH1,
RSPH14, RSPH3, RSPH6A, RSPRY1, RSRC2, RSRP1, RSU1, RTEL1, RTEL1-TNFRSF6B, RTF2, RTL10, RTL8A, RTN2, RTN4, RTTN, RUFY1, RUFY2, RUNDC1, RUSC2, RUVBL1, RUVBL2, RWDD1, RWDD3, RXRB, S100A1,
S100A11, S100A6, S100PBP, SAAL1, SACK1D, SACK1H, SACM1L, SAE1, SAFB, SAMD10, SAMD11, SAMD13, SAMD3, SAMD4B, SAMM50, SAP130, SAP18, SAP30BP, SAP30L, SAPCD2, SAR1A, SAR1B, SARS1, SART1, SASH1,
SASS6, SAT1, SAXO2, SAXO4, SBNO1, SC5D, SCAF1, SCAF11, SCAF8, SCAI, SCAMP1, SCAMP3, SCAMP4, SCAMP5, SCAND3, SCAP, SCAPER, SCARB1, SCCPDH, SCD, SCD5, SCFD2, SCG3, SCGB2B2, SCLY,
SCML2, SCN4B, SCN5A, SCNN1A, SCO2, SCRIB, SCRN2, SCRT1, SCYL1, SDC1, SDCBP, SDCCAG8, SDE2, SDF2, SDF2L1, SDF4, SDHA, SDHAF2, SDHAF3, SDHD, SDK1, SDR39U1, SDSL, SEC11A, SEC13,
SEC16A, SEC22B, SEC22C, SEC23IP, SEC24A, SEC24B, SEC24C, SEC61A2, SEC61B, SEC63, SECISBP2, SEL1L, SELE, SELENOH, SELENOI, SELENOK, SELENOO, SELENOW, SEMA3B, SEMA4B, SEMA6C, SENP3, SENP3-EIF4A1, SEPHS1, SEPTIN1,
SEPTIN10, SEPTIN11, SEPTIN5, SEPTIN6, SEPTIN9, SERAC1, SERBP1, SERINC3, SERINC5, SERP1, SERPINA1, SERPINA6, SERPINB9, SERPINE1, SERPINI1, SERTAD1, SERTAD2, SERTAD3, SESN1, SESN2, SET, SETD1A, SETD4, SETD5, SETD7,
SETDB1, SETDB2, SETMAR, SF3A1, SF3A3, SF3B1, SF3B2, SF3B4, SF3B5, SF3B6, SFN, SFPQ, SFR1, SFT2D1, SFT2D2, SFT2D3, SFTA2, SGK2, SGK3, SGMS1, SGO1, SGO2, SGPL1, SGSM2, SGSM3,
SGTA, SH2B1, SH2B3, SH2D3A, SH2D3C, SH2D4B, SH2D6, SH3BGRL2, SH3BP1, SH3GL1, SHARPIN, SHB, SHC1, SHF, SHISAL2A, SHKBP1, SHLD2, SHLD3, SHMT2, SHPK, SHPRH, SHROOM1, SIDT2, SIGLEC6, SIGMAR1,
SIK2, SIK3, SIL1, SIPA1, SIPA1L1, SIPA1L3, SIRAL1, SIRT1, SIRT2, SIRT4, SIRT5, SIRT6, SIRT7, SIVA1, SIX5, SKA1, SKAP2, SKI, SKIC2, SKP2, SLAIN2, SLBP, SLC10A3, SLC12A4, SLC12A6,
SLC12A8, SLC15A4, SLC16A13, SLC17A7, SLC19A2, SLC1A5, SLC20A1, SLC20A2, SLC22A11, SLC22A23, SLC22A4, SLC24A1, SLC25A1, SLC25A10, SLC25A11, SLC25A13, SLC25A14, SLC25A16, SLC25A19, SLC25A23, SLC25A25, SLC25A28, SLC25A3, SLC25A30, SLC25A32,
SLC25A33, SLC25A36, SLC25A37, SLC25A38, SLC25A4, SLC25A40, SLC25A42, SLC25A44, SLC25A51, SLC25A53, SLC25A6, SLC26A2, SLC26A6, SLC27A4, SLC27A5, SLC29A1, SLC29A2, SLC29A3, SLC2A4, SLC2A4RG, SLC2A6, SLC30A6, SLC31A1, SLC31A2, SLC33A1,
SLC33A2, SLC35A2, SLC35A4, SLC35A5, SLC35B4, SLC35E2A, SLC35E2B, SLC35E3, SLC35E4, SLC35F5, SLC35F6, SLC35G6, SLC35H1, SLC36A1, SLC37A3, SLC38A1, SLC38A12, SLC38A2, SLC38A6, SLC38A7, SLC39A1, SLC39A13, SLC39A3, SLC39A6, SLC39A7,
SLC3A2, SLC44A1, SLC45A2, SLC45A4, SLC49A4, SLC4A1AP, SLC4A2, SLC50A1, SLC51B, SLC5A11, SLC60A1, SLC60A2, SLC61A1, SLC66A1, SLC67A1, SLC68A1, SLC6A19, SLC6A6, SLC6A8, SLC71A1, SLC75A1, SLC7A4, SLC7A6, SLC7A6OS, SLC9A1,
SLC9B1, SLCO3A1, SLCO4C1, SLF1, SLIRP, SLMAP, SLTM, SLX4, SLX4IP, SLX9, SMAD2, SMAD6, SMAGP, SMARCA4, SMARCA5, SMARCAL1, SMARCC1, SMARCC2, SMARCD2, SMC1A, SMC1B, SMC3, SMCR8, SMG7, SMG9,
SMIM10L2A, SMIM10L2B, SMIM13, SMIM14, SMIM20, SMIM26, SMIM29, SMIM5, SMIM7, SMIM8, SMKR1, SMNDC1, SMPD1, SMPD2, SMPD3, SMU1, SMUG1, SMURF1, SMURF2, SMYD3, SMYD5, SNAI1, SNAP29, SNAP47, SNAPC2,
SNAPC3, SNAPC4, SNAPIN, SND1, SNED1, SNF8, SNIP1, SNORC, SNRNP200, SNRNP25, SNRNP70, SNRPA, SNRPB, SNRPC, SNRPD1, SNRPD2, SNRPD3, SNRPE, SNRPF, SNRPG, SNTA1, SNTB1, SNTB2, SNUPN, SNX1,
SNX11, SNX12, SNX13, SNX16, SNX17, SNX18, SNX25, SNX27, SNX29, SNX3, SNX30, SNX33, SNX5, SNX8, SOCS1, SOCS2, SOCS5, SOCS7, SOD2, SORT1, SOS1, SOST, SOWAHC, SOX18, SOX7,
SOX9, SP1, SP2, SP3, SP4, SP5, SP6, SP7, SPACA9, SPAG16, SPAG5, SPAG7, SPAG9, SPAST, SPATA13, SPATA17, SPATA2, SPATA20, SPATA24, SPATA33, SPATA6, SPATC1L, SPCS1, SPCS2, SPECC1,
SPEG, SPEM3, SPEN, SPESP1, SPG11, SPG21, SPG7, SPHK2, SPICE1, SPINDOC, SPINK5, SPINT4, SPMIP4, SPN, SPNS1, SPOCD1, SPPL2B, SPPL3, SPRED2, SPRED3, SPRING, SPRY2, SPRY4, SPRYD3, SPRYD4,
SPRYD7, SPSB2, SPSB3, SPTAN1, SPTBN1, SPTBN4, SPTBN5, SPTSSA, SPTY2D1, SQLE, SQSTM1, SRCAP, SRCIN1, SREBF1, SREBF2, SREK1, SREK1IP1, SRF, SRFBP1, SRGAP1, SRGAP3, SRI, SRM, SRP54, SRP68,
SRP9, SRPRA, SRPRB, SRRD, SRRM1, SRRM2, SRRM3, SRRM5, SRRT, SRSF10, SRSF11, SRSF2, SRSF3, SRSF4, SRSF5, SRSF6, SRSF7, SRSF9, SRXN1, SS18, SS18L1, SSBP1, SSBP4, SSC4D, SSNA1,
SSR3, SSU72, ST13, ST3GAL2, ST6GAL1, ST6GALNAC4, ST7L, STAG1, STAG3, STAM, STAM2, STAP2, STARD10, STARD13, STARD3, STARD4, STARD7, STARD9, STAT1, STAT2, STAT3, STAT5A, STAT5B, STAU1, STEEP1,
STIP1, STK11IP, STK16, STK17A, STK3, STK32C, STK35, STK4, STKLD1, STMN1, STMN3, STMP1, STOM, STOML1, STOML2, STRADB, STRBP, STRIP2, STRN, STT3B, STUB1, STX10, STX12, STX16, STX16-NPEPL1,
STX18, STX4, STX6, STXBP1, STXBP2, STXBP3, STXBP4, STXBP5, STYX, STYXL1, SUB1, SUCLA2, SUCLG1, SUDS3, SUGP1, SUGT1, SULF1, SULF2, SULT1A2, SULT2B1, SULT6B1, SUMF1, SUMF2, SUPT16H, SUPT3H,
SUPT4H1, SUPT6H, SUPT7L, SUPV3L1, SURF4, SUV39H2, SV2A, SWI5, SWSAP1, SWT1, SYAP1, SYCE2, SYDE2, SYMPK, SYN1, SYNCRIP, SYNE4, SYNGAP1, SYNGR2, SYNGR4, SYNJ1, SYNJ2, SYNRG, SYP, SYPL1,
SYS1, SYS1-DBNDD2, SYT1, SYT12, SYT17, SYT5, SYTL3, SYVN1, SZRD1, SZT2, TAB1, TACC1, TACC2, TACC3, TACO1, TACR1, TADA1, TADA2B, TADA3, TAF1, TAF12, TAF13, TAF15, TAF1A, TAF1B,
TAF1C, TAF3, TAF5L, TAF6L, TAF7, TAF8, TAFA2, TAFA3, TAFAZZIN, TAGLN2, TAL1, TAMM41, TANGO2, TANK, TAOK2, TAP1, TAP2, TAPBPL, TARBP2, TARDBP, TARS2, TAS1R1, TASOR2, TASP1, TATDN3,
TAX1BP3, TBC1D13, TBC1D14, TBC1D16, TBC1D17, TBC1D19, TBC1D2, TBC1D22A, TBC1D22B, TBC1D24, TBC1D31, TBC1D32, TBCC, TBCCD1, TBCD, TBCE, TBCEL, TBK1, TBL1X, TBL2, TBL3, TBP, TBPL1, TBX1, TBX10,
TBX21, TBX3, TBX6, TCAIM, TCEA1, TCEA2, TCEAL8, TCEANC, TCEANC2, TCERG1, TCF12, TCF19, TCF25, TCF3, TCFL5, TCHP, TCIRG1, TCN2, TCOF1, TCP1, TCP11L2, TCTN1, TDG, TDP2, TDRD5,
TDRKH, TDRP, TEAD1, TEAD2, TEC, TECPR1, TECPR2, TECR, TEDC1, TEDC2, TEFM, TEKT1, TEN1, TENT2, TENT5C, TEPSIN, TERF2IP, TESC, TESK1, TET1, TET3, TEX10, TEX13A, TEX2, TEX261,
TEX30, TF, TFB2M, TFCP2, TFE3, TFEB, TFF1, TFIP11, TFPT, TGDS, TGFB1, TGFBI, TGIF1, TGM3, TGS1, THADA, THAP1, THAP10, THAP11, THAP12, THAP5, THAP7, THAP8, THBD, THBS1,
THBS3, THEM4, THEM6, THOC2, THOC5, THOC6, THOP1, THRAP3, THRSP, THSD4, THSD8, THTPA, THUMPD1, THUMPD3, THYN1, TIAL1, TICAM2, TICRR, TIFA, TIGD1, TIGD4, TIGD5, TIGD6, TIMCC, TIMM10B,
TIMM13, TIMM17A, TIMM17B, TIMM21, TIMM22, TIMM29, TIMM8B, TIMM9, TIMMDC1, TINAGL1, TIPARP, TIPIN, TIPRL, TJP2, TJP3, TKFC, TKT, TLCD1, TLCD3B, TLE4, TLE6, TLL2, TLN1, TLN2, TM2D2,
TM2D3, TM4SF19, TM7SF2, TM7SF3, TM9SF1, TM9SF4, TMA7, TMBIM6, TMC6, TMC8, TMED10, TMED2, TMED5, TMED7, TMED9, TMEM101, TMEM102, TMEM107, TMEM11, TMEM115, TMEM116, TMEM120A, TMEM120B, TMEM126B, TMEM127,
TMEM129, TMEM134, TMEM135, TMEM138, TMEM143, TMEM147, TMEM14B, TMEM14C, TMEM154, TMEM160, TMEM161A, TMEM164, TMEM165, TMEM167B, TMEM170B, TMEM175, TMEM179B, TMEM18, TMEM183A, TMEM185B, TMEM186, TMEM187, TMEM198, TMEM200A, TMEM201,
TMEM203, TMEM205, TMEM208, TMEM209, TMEM214, TMEM217, TMEM219, TMEM222, TMEM223, TMEM231, TMEM232, TMEM234, TMEM237, TMEM238, TMEM242, TMEM245, TMEM248, TMEM256, TMEM256-PLSCR3, TMEM258, TMEM259, TMEM260, TMEM268, TMEM33, TMEM35B,
TMEM38A, TMEM39A, TMEM41A, TMEM41B, TMEM42, TMEM43, TMEM44, TMEM50B, TMEM53, TMEM59, TMEM60, TMEM63A, TMEM67, TMEM68, TMEM69, TMEM70, TMEM87A, TMEM87B, TMEM9, TMEM94, TMEM97, TMEM9B, TMF1, TMOD3, TMPO,
TMPPE, TMPRSS4, TMPRSS9, TMSB10, TMTC2, TMTC3, TMUB1, TMX2, TMX4, TNFAIP1, TNFAIP3, TNFRSF10A, TNFRSF10B, TNFRSF14, TNFRSF21, TNFRSF4, TNFSF9, TNIP1, TNKS, TNNC1, TNNC2, TNNI3, TNPO1, TNPO2, TNRC18,
TNRC6A, TNRC6C, TNS2, TOB2, TOE1, TOGARAM1, TOLLIP, TOM1, TOM1L2, TOMM22, TOMM40, TOMM40L, TOMM5, TOMM6, TONSL, TOP1, TOP1MT, TOP2B, TOP3A, TOP3B, TOPORS, TOR1A, TOR1AIP2, TOR1B, TOR2A,
TOR3A, TOR4A, TOX4, TP53, TP53BP1, TP53BP2, TP53I11, TP53I3, TP53INP1, TP53INP2, TPBG, TPD52L2, TPGS1, TPGS2, TPK1, TPM3, TPP1, TPPP3, TPR, TPRG1L, TPRKB, TPRN, TPT1, TRA2A, TRA2B,
TRAF4, TRAF7, TRAJ27, TRAK1, TRAK2, TRAP1, TRAPPC1, TRAPPC10, TRAPPC12, TRAPPC13, TRAPPC14, TRAPPC2, TRAPPC2B, TRAPPC2L, TRAPPC3, TRAPPC4, TRAPPC5, TRAPPC6A, TRAPPC8, TRBV3-1, TRDMT1, TREX1, TRIAP1, TRIB1, TRIB2,
TRIB3, TRIM11, TRIM15, TRIM2, TRIM24, TRIM25, TRIM27, TRIM28, TRIM33, TRIM36, TRIM37, TRIM41, TRIM44, TRIM46, TRIM52, TRIM66, TRIM69, TRIM7, TRIM8, TRIP10, TRIP13, TRIP4, TRIP6, TRIR, TRIT1,
TRMT1, TRMT10A, TRMT112, TRMT13, TRMT1L, TRMT2A, TRMT44, TRMT61B, TRNAU1AP, TRNT1, TRPC4AP, TRPM4, TRPM7, TRPV2, TRUB1, TRUB2, TSACC, TSC1, TSC2, TSC22D1, TSC22D4, TSEN34, TSEN54, TSGA10, TSLIG1,
TSLIG2, TSN, TSNARE1, TSNAX, TSNAX-DISC1, TSNAXIP1, TSPAN10, TSPAN14, TSPAN17, TSPAN3, TSPAN4, TSPYL4, TSR1, TSR2, TSR3, TSSC4, TSSK3, TSSK6, TSTD2, TTBK1, TTC1, TTC13, TTC14, TTC16, TTC17,
TTC19, TTC21A, TTC23L, TTC31, TTC32, TTC33, TTC4, TTC6, TTC7A, TTC9C, TTF2, TTI1, TTK, TTLL1, TTLL10, TTLL11, TTLL12, TTLL4, TTLL5, TTLL6, TTLL7, TTLL9, TTPAL, TUBA1B, TUBB,
TUBB2A, TUBB3, TUBB4B, TUBD1, TUBE1, TUBG1, TUBGCP3, TUBGCP5, TUBGCP6, TUFM, TUFT1, TULP2, TULP3, TUSC2, TUT1, TUT4, TVP23B, TWF2, TXLNA, TXLNG, TXNDC11, TXNDC16, TXNDC17, TXNDC5, TXNDC9,
TXNIP, TXNL1, TXNRD1, TXNRD2, TYK2, TYROBP, TYW5, TZMP1, U2AF2, U2SURP, UAP1, UBA1, UBA2, UBA52, UBAC1, UBALD1, UBAP1, UBAP2, UBAP2L, UBC, UBE2A, UBE2B, UBE2D1, UBE2D4, UBE2F,
UBE2F-SCLY, UBE2G2, UBE2I, UBE2J2, UBE2M, UBE2N, UBE2O, UBE2Q1, UBE2S, UBE2V1, UBE2Z, UBE3B, UBE3C, UBE4A, UBE4B, UBL5, UBL7, UBN1, UBQLN1, UBQLN4, UBR2, UBR4, UBR5, UBTF, UBXN1,
UBXN11, UBXN2A, UBXN4, UBXN6, UCHL3, UCHL5, UCK1, UCKL1, UCP2, UCP3, UFC1, UFD1, UFSP2, UGDH, UGGT1, UGP2, UIMC1, ULBP1, ULBP2, ULK2, ULK3, ULK4, UMAD1, UNC13D, UNC45A,
UNC50, UNC5B, UNK, UNKL, UPF1, UPF2, UPP1, UQCC1, UQCC4, UQCC6, UQCR10, UQCR11, UQCRC2, UQCRH, UQCRQ, URB2, URGCP, UROD, UROS, USE1, USF2, USF3, USHBP1, USO1, USP1,
USP11, USP14, USP15, USP19, USP2, USP21, USP24, USP28, USP3, USP30, USP31, USP32, USP34, USP35, USP37, USP39, USP42, USP48, USP54, USP9X, USPL1, UTP11, UTP18, UTP23, UTP25,
UTP3, UTP4, UTP6, UTRN, UTY, UVRAG, UVSSA, VAC14, VAMP1, VAMP3, VAMP4, VAMP7, VANGL2, VAPA, VARS1, VARS2, VASP, VAT1, VBP1, VCF1, VCL, VCPIP1, VEGFA, VEZT, VGF,
VILL, VIPAS39, VIPR1, VIRMA, VMA12, VMA22, VMAC, VMP1, VPS11, VPS13C, VPS13D, VPS16, VPS18, VPS25, VPS26A, VPS26C, VPS28, VPS29, VPS33A, VPS35L, VPS36, VPS37C, VPS37D, VPS41, VPS4A,
VPS4B, VPS50, VPS51, VPS53, VPS72, VPS8, VPS9D1, VRK1, VRK3, VSIG10, VSIG10L, VSIR, VTA1, VTI1B, VWA1, VWA7, VWA8, WAC, WAPL, WARS1, WARS2, WAS, WASF1, WASF2, WASHC2A,
WASHC2C, WASHC4, WASHC5, WASL, WBP1, WBP11, WBP2, WDFY1, WDHD1, WDPCP, WDR11, WDR13, WDR18, WDR19, WDR24, WDR25, WDR26, WDR31, WDR35, WDR36, WDR37, WDR4, WDR45, WDR45B, WDR46,
WDR47, WDR48, WDR53, WDR54, WDR6, WDR62, WDR7, WDR70, WDR73, WDR75, WDR77, WDR81, WDR82, WDR87, WDR89, WDR90, WDR93, WDTC1, WEE1, WFDC3, WHR1, WIPF2, WIPI1, WIPI2, WIZ,
WNK1, WNT1, WRAP53, WRN, WRNIP1, WSB1, WWOX, WWP2, XAB2, XKR6, XKR9, XPNPEP1, XPNPEP3, XPO6, XPOT, XRCC2, XRCC3, XRCC6, XRRA1, XTBD1, XXYLT1, XYLB, YARS1, YBEY, YBX1,
YDJC, YIF1A, YIPF2, YIPF3, YIPF6, YIPF7, YJU2, YJU2B, YKT6, YME1L1, YOD1, YPEL1, YPEL2, YPEL5, YRDC, YTHDC2, YTHDF1, YWHAB, YWHAE, YWHAG, YWHAQ, YWHAZ, YY1AP1, ZAR1L, ZBBX,
ZBED1, ZBED6, ZBED8L, ZBTB1, ZBTB12, ZBTB14, ZBTB17, ZBTB21, ZBTB35, ZBTB37, ZBTB4, ZBTB40, ZBTB42, ZBTB43, ZBTB44, ZBTB45, ZBTB48, ZBTB6, ZBTB7B, ZBTB8A, ZC2HC1C, ZC3H10, ZC3H11A, ZC3H12A, ZC3H13,
ZC3H15, ZC3H18, ZC3H3, ZC3H7A, ZC3HC1, ZC4H2, ZCCHC14, ZCCHC4, ZCCHC7, ZCCHC8, ZCCHC9, ZCWPW1, ZCWPW2, ZDHHC1, ZDHHC12, ZDHHC14, ZDHHC16, ZDHHC18, ZDHHC2, ZDHHC20, ZDHHC3, ZDHHC4, ZDHHC5, ZDHHC7, ZDHHC8,
ZFAND2A, ZFAND3, ZFHX2, ZFHX3, ZFP1, ZFP14, ZFP36L2, ZFP62, ZFP82, ZFP90, ZFP91, ZFP91-CNTF, ZFPL1, ZFPM1, ZFPM2, ZFR, ZFTRAF1, ZFYVE1, ZFYVE16, ZFYVE19, ZFYVE21, ZFYVE26, ZFYVE27, ZFYVE28, ZFYVE9,
ZGPAT, ZGRF1, ZHX1, ZHX1-C8orf76, ZIC3, ZIM2, ZKSCAN1, ZKSCAN2, ZKSCAN4, ZKSCAN5, ZKSCAN8, ZMAT5, ZMIZ1, ZMPSTE24, ZMYM2, ZMYM4, ZMYM5, ZMYM6, ZMYND8, ZNF10, ZNF101, ZNF121, ZNF133, ZNF140, ZNF143,
ZNF146, ZNF16, ZNF160, ZNF165, ZNF169, ZNF17, ZNF174, ZNF181, ZNF184, ZNF185, ZNF189, ZNF19, ZNF195, ZNF200, ZNF205, ZNF211, ZNF214, ZNF219, ZNF224, ZNF226, ZNF227, ZNF23, ZNF230, ZNF232, ZNF235,
ZNF239, ZNF24, ZNF25, ZNF253, ZNF26, ZNF260, ZNF268, ZNF276, ZNF277, ZNF280A, ZNF280B, ZNF280D, ZNF281, ZNF282, ZNF284, ZNF285, ZNF286A, ZNF286B, ZNF292, ZNF3, ZNF300, ZNF302, ZNF316, ZNF317, ZNF318,
ZNF319, ZNF32, ZNF320, ZNF322, ZNF324, ZNF324B, ZNF329, ZNF331, ZNF335, ZNF337, ZNF33B, ZNF34, ZNF346, ZNF35, ZNF354A, ZNF354B, ZNF367, ZNF37A, ZNF383, ZNF384, ZNF385A, ZNF394, ZNF398, ZNF408, ZNF410,
ZNF416, ZNF417, ZNF419, ZNF423, ZNF425, ZNF428, ZNF430, ZNF432, ZNF444, ZNF446, ZNF449, ZNF45, ZNF451, ZNF460, ZNF48, ZNF485, ZNF487, ZNF488, ZNF490, ZNF496, ZNF497, ZNF501, ZNF507, ZNF511-PRAP1, ZNF512,
ZNF513, ZNF514, ZNF517, ZNF524, ZNF526, ZNF527, ZNF529, ZNF530, ZNF548, ZNF549, ZNF550, ZNF551, ZNF552, ZNF554, ZNF555, ZNF556, ZNF558, ZNF561, ZNF564, ZNF566, ZNF567, ZNF569, ZNF57, ZNF570, ZNF571,
ZNF575, ZNF576, ZNF579, ZNF580, ZNF581, ZNF582, ZNF584, ZNF586, ZNF589, ZNF592, ZNF593, ZNF594, ZNF597, ZNF605, ZNF615, ZNF616, ZNF622, ZNF623, ZNF628, ZNF629, ZNF639, ZNF646, ZNF652, ZNF653, ZNF654,
ZNF655, ZNF668, ZNF669, ZNF672, ZNF674, ZNF678, ZNF687, ZNF689, ZNF691, ZNF696, ZNF697, ZNF699, ZNF7, ZNF70, ZNF703, ZNF707, ZNF709, ZNF714, ZNF721, ZNF730, ZNF74, ZNF740, ZNF746, ZNF747, ZNF749,
ZNF75A, ZNF75D, ZNF76, ZNF764, ZNF768, ZNF77, ZNF770, ZNF772, ZNF773, ZNF774, ZNF775, ZNF778, ZNF780A, ZNF784, ZNF785, ZNF786, ZNF787, ZNF789, ZNF79, ZNF791, ZNF792, ZNF8, ZNF800, ZNF805, ZNF821,
ZNF830, ZNF837, ZNF839, ZNF84, ZNF841, ZNF846, ZNF850, ZNF860, ZNF862, ZNF879, ZNF891, ZNF91, ZNFX1, ZNHIT2, ZNHIT3, ZNRD2, ZNRF1, ZNRF2, ZNRF3, ZP3, ZPR1, ZSCAN12, ZSCAN18, ZSCAN2, ZSCAN20,
ZSCAN22, ZSCAN25, ZSCAN29, ZSCAN30, ZSCAN32, ZSCAN5A, ZSCAN9, ZSWIM1, ZSWIM3, ZSWIM4, ZSWIM6, ZSWIM7, ZSWIM8, ZSWIM9, ZW10, ZYX, ZZEF1, ZZZ3
